Organism: Danio rerio
Source: FishEnrichr library GO Molecular Function 2018
Set type: genes annotated to a Gene Ontology molecular function

Genes (16):
- ndufa10 (NADH:ubiquinone oxidoreductase subunit A10)
- zgc:110540 (zgc:110540)
- dck (deoxycytidine kinase)
- adkb (adenosine kinase b)
- uprt (uracil phosphoribosyltransferase (FUR1) homolog (S. cerevisiae))
- dguok (deoxyguanosine kinase)
- uckl1a (uridine-cytidine kinase 1-like 1a)
- uckl1b (uridine-cytidine kinase 1-like 1b)
- nmrk1 (nicotinamide riboside kinase 1)
- uck2b (uridine-cytidine kinase 2b)
- uck2a (uridine-cytidine kinase 2a)
- mibp2 (muscle-specific beta 1 integrin binding protein 2)
- adka (adenosine kinase a)
- tk2 (thymidine kinase 2)
- si:ch211-243j20
- mibp (muscle-specific beta 1 integrin binding protein)

Gene list: nucleoside kinase activity (GO:0019206)
